Compound: ACETYLCYSTEINE
Species: Homo sapiens
Database: DGIdb

Targets (15):
- ACO1 (aconitase 1): NCI
- CXCR2 (C-X-C motif chemokine receptor 2): NCI
- E2F1 (E2F transcription factor 1): NCI
- EPHX1 (epoxide hydrolase 1): PharmGKB
- H2AX (H2A.X variant histone): NCI
- IGF1R (insulin like growth factor 1 receptor): NCI
- KDM4E (lysine demethylase 4E): DTC
- LDLR (low density lipoprotein receptor): NCI
- MT1E (metallothionein 1E): NCI
- NR4A1 (nuclear receptor subfamily 4 group A member 1): NCI
- NTRK1 (neurotrophic receptor tyrosine kinase 1): NCI
- SFTPA1 (surfactant protein A1): NCI
- SLC2A4 (solute carrier family 2 member 4): NCI
- SLC6A3 (solute carrier family 6 member 3): NCI
- VWF (von Willebrand factor): NCI
